# MP:0000418 focal hair loss

Organism: Mus musculus
Source: Enrichr library MGI Mammalian Phenotype 2017
Set type: genes associated with a phenotype

Genes (25):
Aars1 Aifm1 Bcl2a1a Cask Cidea Col17a1 Col19a1 Col1a1 Dsg3 Eda Edar Edaradd Grhl1 Hoxb8 Hoxc13 Krt71 Mecp2 Mmp14 Ndufs4 Nsdhl Ptch1 Ptpn6 Tal1 Tmprss6 Vcp
